# ZBTB18

Organism: Homo sapiens
Source: miEAA, miRTarBase mature

microRNAs (153):
hsa-miR-101-5p hsa-miR-106a-5p hsa-miR-106b-3p hsa-miR-106b-5p hsa-miR-1199-5p hsa-miR-1250-3p hsa-miR-126-5p hsa-miR-1277-5p hsa-miR-128-3p hsa-miR-1297 hsa-miR-1301-3p hsa-miR-130a-3p hsa-miR-130b-3p hsa-miR-138-2-3p hsa-miR-143-5p hsa-miR-1468-3p hsa-miR-155-5p hsa-miR-15a-3p hsa-miR-17-5p hsa-miR-190a-3p hsa-miR-192-5p hsa-miR-19a-3p hsa-miR-19b-3p hsa-miR-20a-5p hsa-miR-20b-5p
hsa-miR-2113 hsa-miR-2115-3p hsa-miR-2116-3p hsa-miR-215-5p hsa-miR-219a-5p hsa-miR-223-3p hsa-miR-26a-1-3p hsa-miR-26a-2-3p hsa-miR-26a-5p hsa-miR-26b-5p hsa-miR-27a-3p hsa-miR-27b-3p hsa-miR-301a-3p hsa-miR-301b-3p hsa-miR-302a-3p hsa-miR-302b-3p hsa-miR-302c-3p hsa-miR-302d-3p hsa-miR-302e hsa-miR-3121-3p hsa-miR-3129-3p hsa-miR-3160-3p hsa-miR-3174 hsa-miR-3180-5p hsa-miR-330-3p
hsa-miR-338-3p hsa-miR-340-5p hsa-miR-3606-5p hsa-miR-3609 hsa-miR-361-5p hsa-miR-3622b-5p hsa-miR-3666 hsa-miR-3684 hsa-miR-372-3p hsa-miR-373-3p hsa-miR-374a-3p hsa-miR-3919 hsa-miR-3921 hsa-miR-3922-5p hsa-miR-3924 hsa-miR-3944-5p hsa-miR-4263 hsa-miR-4295 hsa-miR-4303 hsa-miR-4445-5p hsa-miR-4465 hsa-miR-4487 hsa-miR-4509 hsa-miR-4524b-3p hsa-miR-4530
hsa-miR-454-3p hsa-miR-4653-5p hsa-miR-4660 hsa-miR-4696 hsa-miR-4697-3p hsa-miR-4714-5p hsa-miR-4720-3p hsa-miR-4720-5p hsa-miR-4733-5p hsa-miR-4744 hsa-miR-4753-5p hsa-miR-4773 hsa-miR-4782-3p hsa-miR-4795-3p hsa-miR-4796-3p hsa-miR-4799-3p hsa-miR-4799-5p hsa-miR-495-3p hsa-miR-5010-3p hsa-miR-5011-5p hsa-miR-5047 hsa-miR-505-3p hsa-miR-506-5p hsa-miR-508-3p hsa-miR-5089-3p
hsa-miR-513a-5p hsa-miR-5186 hsa-miR-519a-3p hsa-miR-519b-3p hsa-miR-519c-3p hsa-miR-519d-3p hsa-miR-520a-3p hsa-miR-520b-3p hsa-miR-520c-3p hsa-miR-520d-3p hsa-miR-520e-3p hsa-miR-526b-3p hsa-miR-548ah-5p hsa-miR-548aj-5p hsa-miR-548aw hsa-miR-548b-3p hsa-miR-548f-5p hsa-miR-548g-5p hsa-miR-548x-5p hsa-miR-558 hsa-miR-5581-3p hsa-miR-5583-5p hsa-miR-5586-5p hsa-miR-5588-5p hsa-miR-5687
hsa-miR-5688 hsa-miR-5695 hsa-miR-5697 hsa-miR-570-3p hsa-miR-5701 hsa-miR-576-3p hsa-miR-577 hsa-miR-590-3p hsa-miR-6083 hsa-miR-622 hsa-miR-629-5p hsa-miR-6515-3p hsa-miR-6516-5p hsa-miR-656-3p hsa-miR-665 hsa-miR-6751-3p hsa-miR-676-5p hsa-miR-6766-3p hsa-miR-6839-3p hsa-miR-6872-3p hsa-miR-7156-3p hsa-miR-8064 hsa-miR-8068 hsa-miR-877-3p hsa-miR-889-3p
hsa-miR-892c-5p hsa-miR-921 hsa-miR-93-5p
